PMC4086428 F4
Homo sapiens, Enrichr library PFOCR Pathways 2023

Study: PMC4086428
Set type: genes read from a pathway figure of a published paper
Resource: https://pfocr.wikipathways.org/

Genes (9):
BRCA1, S100B, ZEB2, BRCA2, SMAD4, KRAS, HMGB1, ZEB1, BCL2
